PMC6604319-13072 2019 278 MOESM3 ESM.xlsx-GSEA TET1-CCRF-CEM SCR Vs TET1 TET1
Homo sapiens, Enrichr library Rummagene transcription factors

Study: PMC6604319
Set type: gene sets mined from supplementary tables of open-access papers
Resource: https://rummagene.com/

Genes (273):
YBEY, MTG1, GNL3, XRN2, TEX10, RPS14, BYSL, RPS24, RRN3, MRM1, MTERF4, NOA1, NPM3, NHP2, SUV39H1, GNL1, NOP56, RPS15, PDCD11, RPF2, DDX52, UTP14A, FRG1, RRP8, UTP4,
FBXW9, MPHOSPH10, RRP7A, SENP3, NOP14, WDR43, MRM2, AAMP, TFB1M, WDR46, TSR3, NOP2, GTPBP4, NUP88, NOP10, PES1, NOC2L, SDAD1, GAR1, RPL3, RPL23A, EXOSC1, FTSJ3, WDR74, EFL1,
RPL14, FBL, RPL7, LAS1L, RPL10A, RPL5, WBP11, KRR1, RCL1, MPHOSPH6, UTP20, RPLP0, NOL9, DDX21, GNL2, MAK16, EXOSC5, RPS18, CHD7, PPAN-P2RY11, RPL12, RPUSD1, REXO4, UTP23, UTP14C,
PAK1IP1, WDR37, LSM6, MRM3, SURF6, NOL6, SRFBP1, GNL3L, RPS2, RRP36, WDR36, RAN, IMP4, TBL3, NSUN5P2, ABT1, NOM1, NOL10, METTL15P1, RPSA2, RPS10, GEMIN4, GTPBP10, METTL25B, EXOSC10,
EIF4A3, SNU13, DDX49, NIP7, DDX28, PIH1D2, PIH1D1, RPL35A, RPS7, NSUN5, POP4, MDN1, RIOK3, RPS19, PA2G4, KRI1, RIOX2, SART1, DHX30, URB2, RPL7A, ZNF593, RPS27L, ERI3, RSL1D1,
RPLP0P6, WDR18, RRS1, FCF1, EBNA1BP2, RPS9, MRPS11, ISG20L2, EMG1, TSR1, RPS21, WDR3, TRMT112, UTP6, RPS28, ZNF622, DDX56, RIOK1, EXOSC3, UTP18, EXOSC2, GTF2H5, PWP2, MRPL10, EXOSC4,
NOP16, MRPL11, RIOK2, LYAR, WDR12, TSR2, RSL24D1, RPF1, BCCIP, MPV17L2, DROSHA, RPL26, RPSA, RPS27, RPL24, SETD4, RPS17, DIS3L, NSUN4, MTERF3, EXOSC6, RRP1, FASTKD2, RRP15, IMP3,
NGDN, XPO1, RPS8, HEATR3, ZNHIT6, UTP3, FDXACB1, BOP1, DHX37, DIS3L2, NMD3, DDX17, DCAF13, ERAL1, MRPL20, HEATR1, EXOSC9, PELP1, MRPL1, RPS16, DDX51, WDR55, TENT4B, WDR75, EXOSC7,
NLE1, NSUN3, TARBP1, BMS1, ABCE1, RPL7L1, EIF2A, RPUSD2, RPL27, NSA2, RPL34, NOLC1, DIMT1, PPAN, NOL11, NAF1, MALSU1, UTP15, BRIX1, LTV1, C1D, TRAF7, UTP11, NPM1, NVL,
RPL6, SAMTOR, UTP25, RPL38, DIS3, MRPS9, DDX3X, RRN3P2, TFB2M, METTL15, C1QBP, RPS6, MTG2, ERI1, RBFA, AATF, RRP7BP, RPS5, NOC4L, NOP53, MRTO4, RRP1B, THUMPD1, YAE1, NOB1,
GTF3A, DKC1, BUD23, SAMD15, DDX31, DDX27, NOP58, SIRT1, NOL8, BTRC, EIF6, NAT10, RNASEL, RPL11, DDX47, TSC1, MRPS7, RRP9, SBDS, LSG1, METTL16, RPL26L1, EXOSC8
